Organism: Homo sapiens
Source: Human Phenotype Ontology gene annotations

Genes with this phenotype in their diseases (236):
- ABCC9: Cantú syndrome (ORPHA:1517, very frequent)
- ACTB (actin beta): Baraitser-Winter syndrome 1 (OMIM:243310); ACTB-associated syndromic thrombocytopenia (OMIM:620475, 1/6); Baraitser-Winter cerebrofrontofacial syndrome (ORPHA:2995, very frequent)
- ACTG1: Baraitser-winter syndrome 2 (OMIM:614583); Baraitser-Winter cerebrofrontofacial syndrome (ORPHA:2995, very frequent)
- ACTL6B (actin like 6B): intellectual developmental disorder with severe speech and ambulation defects (OMIM:618470, 6/9)
- ADAMTSL2: geleophysic dysplasia 1 (OMIM:231050)
- ADAT3: Intellectual disability-strabismus syndrome (ORPHA:363528, occasional)
- ADNP (activity dependent neuroprotector homeobox): ADNP-related multiple congenital anomalies - intellectual disability - autism spectrum disorder (OMIM:615873, 14/66)
- ADSL: adenylosuccinate lyase deficiency (OMIM:103050)
- AFF3: KINSSHIP syndrome (OMIM:619297, 10/16)
- AGA (aspartylglucosaminidase): aspartylglucosaminuria (OMIM:208400)
- AHDC1: AHDC1-related intellectual disability - obstructive sleep apnea - mild dysmorphism syndrome (OMIM:615829, 1/1)
- ALG9 (ALG9 alpha-1,2-mannosyltransferase): ALG9-CDG (ORPHA:79328, occasional); ALG9-congenital disorder of glycosylation (OMIM:608776, 1/4)
- ANKRD11: 16q24.3 microdeletion syndrome (ORPHA:261250, frequent)
- AP1S2 (adaptor related protein complex 1 subunit sigma 2): syndromic X-linked intellectual disability 5 (OMIM:304340)
- AP2M1: Epilepsy with myoclonic-atonic seizures (ORPHA:1942, very rare)
- AP4B1 (adaptor related protein complex 4 subunit beta 1): hereditary spastic paraplegia 47 (OMIM:614066); Severe intellectual disability and progressive spastic paraplegia (ORPHA:280763, occasional)
- AP4E1: hereditary spastic paraplegia 51 (OMIM:613744); Severe intellectual disability and progressive spastic paraplegia (ORPHA:280763, occasional)
- AP4M1: hereditary spastic paraplegia 50 (OMIM:612936); Severe intellectual disability and progressive spastic paraplegia (ORPHA:280763, occasional)
- AP4S1: hereditary spastic paraplegia 52 (OMIM:614067); Severe intellectual disability and progressive spastic paraplegia (ORPHA:280763, occasional)
- ARID1A: intellectual disability, autosomal dominant 14 (OMIM:614607, 4/4); Coffin-Siris syndrome (ORPHA:1465, very frequent)
- ARID1B: Coffin-Siris syndrome 1 (OMIM:135900, 1/9); Coffin-Siris syndrome (ORPHA:1465, very frequent)
- ARID2: Coffin-Siris syndrome 6 (OMIM:617808, 3/3); Coffin-Siris syndrome (ORPHA:1465, very frequent)
- ASXL3: Bainbridge-Ropers syndrome (OMIM:615485)
- ATIC: AICA-ribosiduria (OMIM:608688, 1/1); AICA-ribosiduria (ORPHA:250977, very frequent)
- ATP10A: Angelman syndrome due to imprinting defect in 15q11-q13 (ORPHA:411515, occasional)
- ATP6V1B2: Zimmermann-Laband syndrome (ORPHA:3473, frequent)
- ATPAF2: mitochondrial complex V (ATP synthase) deficiency, nuclear type 1 (OMIM:604273, 1/1)
- ATRX: intellectual disability-hypotonic facies syndrome, X-linked, 1 (OMIM:309580)
- AUTS2: autism spectrum disorder due to AUTS2 deficiency (OMIM:615834, 2/2)
- B3GLCT: Peters plus syndrome (ORPHA:709, occasional)
- BAZ1B: Williams syndrome (ORPHA:904, very frequent)
- BUD23: Williams syndrome (ORPHA:904, very frequent)
- CAMK2A: intellectual developmental disorder, autosomal dominant 53 (OMIM:617798, 1/14)
- CCDC47: trichohepatoneurodevelopmental syndrome (OMIM:618268, 2/4)
- CD96: C syndrome (OMIM:211750)
- CDC42: Takenouchi-Kosaki syndrome (OMIM:616737); Takenouchi-Kosaki syndrome (ORPHA:487796, occasional)
- CDC42BPB: Chilton-Okur-Chung neurodevelopmental syndrome (OMIM:619841, 1/14)
- CDK19: developmental and epileptic encephalopathy, 87 (OMIM:618916, 3/3)
- CENPF: Stromme syndrome (OMIM:243605)
- CHD2 (chromodomain helicase DNA binding protein 2): Epilepsy with myoclonic-atonic seizures (ORPHA:1942, very rare)
- CLIP2: Williams syndrome (ORPHA:904, very frequent)
- CNTNAP2: cortical dysplasia-focal epilepsy syndrome (OMIM:610042, 3/43)
- CRNKL1: progressive microcephaly with simplified gyral pattern and cerebellar hypoplasia (OMIM:621436, 1/1)
- CUL4B: intellectual developmental disorder, X-linked, syndromic, Cabezas type (OMIM:300354); X-linked intellectual disability, Cabezas type (ORPHA:85293, very frequent)
- DACT1 (dishevelled binding antagonist of beta catenin 1): Townes-Brocks syndrome (ORPHA:857, occasional)
- DDB1: White-Kernohan syndrome (OMIM:619426, 1/8)
- DDX11: Warsaw breakage syndrome (OMIM:613398, 1/1)
- DHCR7: Smith-Lemli-Opitz syndrome (ORPHA:818, frequent)
- DNAJC30: Williams syndrome (ORPHA:904, very frequent)
- DPF2: Coffin-Siris syndrome (ORPHA:1465, very frequent); Coffin-Siris syndrome 7 (OMIM:618027, 4/8)
- DPYD (dihydropyrimidine dehydrogenase): 1p21.3 microdeletion syndrome (ORPHA:293948, occasional)
- DPYSL5: Ritscher-Schinzel syndrome 4 (OMIM:619435, 1/6)
- DVL1: autosomal dominant Robinow syndrome 2 (OMIM:616331, 3/3)
- DYM (dymeclin): Dyggve-Melchior-Clausen disease (OMIM:223800, 1/2)
- EIF4H: Williams syndrome (ORPHA:904, very frequent)
- ELFN1: Dursun-Ozgul neurodevelopmental syndrome (OMIM:621344, 3/3)
- ELN: Williams syndrome (ORPHA:904, very frequent)
- ERLIN2: Recessive intellectual disability-motor dysfunction-multiple joint contractures syndrome (ORPHA:280384, frequent); Autosomal spastic paraplegia type 18 (ORPHA:209951, frequent)
- EXOSC5: cerebellar ataxia, brain abnormalities, and cardiac conduction defects (OMIM:619576, 1/2)
- FAM20C: lethal osteosclerotic bone dysplasia (OMIM:259775, occasional)
- FBXO11: intellectual developmental disorder with dysmorphic facies and behavioral abnormalities (OMIM:618089, 1/20)
- FEM1B: neurodevelopmental disorder with behavioral, ear, and skeletal abnormalities (OMIM:621263, 2/5)
- FKBP6: Williams syndrome (ORPHA:904, very frequent)
- FLCN: Potocki-Lupski syndrome (OMIM:610883)
- FOXP2: 7q31 microdeletion syndrome (ORPHA:251061, occasional)
- GALNS: mucopolysaccharidosis type 4A (OMIM:253000)
- GATAD2B: Severe intellectual disability-poor language-strabismus-grimacing face-long fingers syndrome (ORPHA:363686, frequent); severe intellectual disability-poor language-strabismus-grimacing face-long fingers syndrome (OMIM:615074)
- GLB1: mucopolysaccharidosis type 4B (OMIM:253010)
- GNB2 (G protein subunit beta 2): neurodevelopmental disorder with hypotonia and dysmorphic facies (OMIM:619503, 2/12)
- GNPTAB: mucolipidosis type II (OMIM:252500, 1/7)
- GNS: mucopolysaccharidosis type 3D (OMIM:252940, 1/3)
- GPC3: Simpson-Golabi-Behmel syndrome (ORPHA:373, very frequent); Simpson-Golabi-Behmel syndrome type 1 (OMIM:312870, 5/7)
- GPC4: Simpson-Golabi-Behmel syndrome (ORPHA:373, very frequent)
- GTF2I (general transcription factor IIi): Williams syndrome (ORPHA:904, very frequent)
- GTF2IRD1: Williams syndrome (ORPHA:904, very frequent)
- GTF2IRD2: Williams syndrome (ORPHA:904, very frequent)
- H3-3A: Bryant-Li-Bhoj neurodevelopmental syndrome 1 (OMIM:619720, 1/33)
- H4C11: Tessadori-van Haaften neurodevelopmental syndrome 2 (OMIM:619759, 1/1)
- H4C3: Tessadori-van Haaften neurodevelopmental syndrome 1 (OMIM:619758, 2/2)
- H4C5: Tessadori-Van Haaften neurodevelopmental syndrome 3 (OMIM:619950, 4/17)
- HDAC6: X-linked dominant chondrodysplasia, Chassaing-Lacombe type (ORPHA:163966, occasional)
- HECTD4: neurodevelopmental disorder with seizures, spasticity, and complete or partial agenesis of the corpus callosum (OMIM:620250, 1/7)
- HECW2: neurodevelopmental disorder with hypotonia, seizures, and absent language (OMIM:617268)
- HIVEP2: intellectual developmental disorder, autosomal dominant 43 (OMIM:616977, 1/6)
- HNRNPH2: intellectual developmental disorder, X-linked, syndromic, Bain type (OMIM:300986, 1/6)
- HS2ST1: neurofacioskeletal syndrome with or without renal agenesis (OMIM:619194, 3/4)
- HUWE1: intellectual developmental disorder, X-linked, syndromic, Turner type (OMIM:309590)
- IDUA: Scheie syndrome (ORPHA:93474, occasional)
- IFT140: short-rib thoracic dysplasia 9 with or without polydactyly (OMIM:266920, 2/2)
- INSR: Donohue syndrome (OMIM:246200)
- INTS11: neurodevelopmental disorder with motor and language delay, ocular defects, and brain abnormalities (OMIM:620428, 2/2)
- IRX5: craniofacial dysplasia - osteopenia syndrome (OMIM:611174, 7/7)
- KAT5: neurodevelopmental disorder with dysmorphic facies, sleep disturbance, and brain abnormalities (OMIM:619103, 1/3)
- KAT6A: autosomal dominant intellectual disability-craniofacial anomalies-cardiac defects syndrome (OMIM:616268, 2/5)
- KATNB1 (katanin regulatory subunit B1): lissencephaly 6 with microcephaly (OMIM:616212, 1/5)
- KCNH1: Zimmermann-Laband syndrome (ORPHA:3473, frequent); Temple-Baraitser syndrome (OMIM:611816, 6/6); Zimmermann-Laband syndrome 1 (OMIM:135500, 1/6); 1 more
- KCNJ8: Cantú syndrome (ORPHA:1517, very frequent)
- KCNK3: developmental delay with sleep apnea (OMIM:621402, 1/1)
- KCNK4: facial dysmorphism, hypertrichosis, epilepsy, intellectual/developmental delay, and gingival overgrowth syndrome (OMIM:618381, 2/3)
- KCNMA1: Liang-Wang syndrome (OMIM:618729, 2/5)
- KCNN3: Zimmermann-Laband syndrome (ORPHA:3473, frequent)
- KDM3B: Diets-Jongmans syndrome (OMIM:618846, 12/17)
- KDM6B: neurodevelopmental disorder with coarse facies and mild distal skeletal abnormalities (OMIM:618505, 5/5)
- KIF15: braddock-carey syndrome 2 (OMIM:619981, 1/1)
- KIF7: acrocallosal syndrome (OMIM:200990, 2/59)
- KLHL15: intellectual developmental disorder, X-linked 103 (OMIM:300982, 1/1)
- KMT2B (lysine methyltransferase 2B): intellectual developmental disorder, autosomal dominant 68 (OMIM:619934, 1/1)
- LARP7 (La ribonucleoprotein 7, transcriptional regulator): Alazami syndrome (ORPHA:319671, very frequent); microcephalic primordial dwarfism, Alazami type (OMIM:615071, 9/9)
- LIMK1: Williams syndrome (ORPHA:904, very frequent)
- LZTR1: Noonan syndrome 2 (OMIM:605275, 1/20)
- MAP2K1: cardiofaciocutaneous syndrome 3 (OMIM:615279)
- MAP3K7: cardiospondylocarpofacial syndrome (OMIM:157800, 1/1)
- MAPK1: Noonan syndrome 13 (OMIM:619087, 2/7)
- MAU2: Cornelia de Lange syndrome 7 (OMIM:621570, 1/18)
- MBD5: intellectual developmental disorder, autosomal dominant 1 (OMIM:156200, 2/2)
- MED12: FG syndrome type 1 (ORPHA:93932, frequent); FG syndrome 1 (OMIM:305450)
- MED13: intellectual developmental disorder 61 (OMIM:618009)
- MED13L: Developmental delay-facial dysmorphism syndrome due to MED13L deficiency (ORPHA:369891, frequent); cardiac anomalies - developmental delay - facial dysmorphism syndrome (OMIM:616789)
- MED16: Guillouet-Gordon syndrome (OMIM:621220, 2/2)
- METTL27: Williams syndrome (ORPHA:904, very frequent)
- MGAT2: MGAT2-congenital disorder of glycosylation (OMIM:212066)
- MIPEP: lethal left ventricular non-compaction-seizures-hypotonia-cataract-developmental delay syndrome (OMIM:617228, 1/4)
- MKS1: Meckel syndrome, type 1 (OMIM:249000)
- MTOR: Macrocephaly-intellectual disability-neurodevelopmental disorder-small thorax syndrome (ORPHA:457485, occasional); macrocephaly-intellectual disability-neurodevelopmental disorder-small thorax syndrome (OMIM:616638, 4/4)
- MYT1L: intellectual developmental disorder, autosomal dominant 39 (OMIM:616521, 1/1)
- NALCN: hypotonia, infantile, with psychomotor retardation and characteristic facies 1 (OMIM:615419)
- NAV3: neurodevelopmental disorder with poor or absent speech, dysmorphic facies, and behavioral abnormalities (OMIM:621182, 1/1)
- NCF1: Williams syndrome (ORPHA:904, very frequent)
- NEXMIF: Epilepsy with myoclonic-atonic seizures (ORPHA:1942, very rare)
- NMNAT1: spondyloepiphyseal dysplasia, sensorineural hearing loss, impaired intellectual development, and leber congenital amaurosis (OMIM:619260, 1/3)
- NONO: intellectual developmental disorder, X-linked, syndromic 34 (OMIM:300967, 1/1); Macrocephaly-intellectual disability-left ventricular non compaction syndrome (ORPHA:466791, occasional)
- NR2F1: Bosch-Boonstra-Schaaf optic atrophy syndrome (OMIM:615722, 1/6)
- NRXN1: Pitt-Hopkins-like syndrome 2 (OMIM:614325)
- NXN: Autosomal recessive Robinow syndrome (ORPHA:1507, very frequent)
- OCA2: Angelman syndrome due to maternal 15q11q13 deletion (ORPHA:98794, frequent)
- PACS1: Schuurs-Hoeijmakers syndrome (OMIM:615009); Schuurs-Hoeijmakers syndrome (ORPHA:329224, occasional)
- PACS2: developmental and epileptic encephalopathy, 66 (OMIM:618067, 9/13)
- PAN2: developmental delay with variable cardiac and renal congenital anomalies and dysmorphic facies (OMIM:621384, 1/1)
- PGAP1: intellectual disability, autosomal recessive 42 (OMIM:615802, 1/1)
- PGAP2 (post-GPI attachment to proteins 2): hyperphosphatasia with impaired intellectual development syndrome 3 (OMIM:614207, 1/2)
- PIGB: acrofrontofacionasal dysostosis 1 (OMIM:201180); developmental and epileptic encephalopathy, 80 (OMIM:618580, 1/9)
- PIGL: CHIME syndrome (OMIM:280000)
- PIGN: Fryns syndrome (ORPHA:2059, frequent); Multiple congenital anomalies-hypotonia-seizures syndrome (ORPHA:280633, occasional)
- PIGU: glycosylphosphatidylinositol biosynthesis defect 21 (OMIM:618590, 1/5)
- PIK3CA (phosphatidylinositol-4,5-bisphosphate 3-kinase catalytic subunit alpha): Megalencephaly-capillary malformation-polymicrogyria syndrome (ORPHA:60040, very frequent)
- PMM2 (phosphomannomutase 2): PMM2-CDG (ORPHA:79318, frequent)
- POGZ: intellectual disability-microcephaly-strabismus-behavioral abnormalities syndrome (OMIM:616364, 9/17)
- POLA1: X-linked intellectual disability, van Esch type (OMIM:301030, 1/9)
- POLR1B: Treacher-Collins syndrome (ORPHA:861, occasional)
- POLR1C: Treacher-Collins syndrome (ORPHA:861, occasional)
- POLR1D: Treacher-Collins syndrome (ORPHA:861, occasional)
- PPFIA3: PPFIA3-related neurodevelopmental disorder (OMIM:621122, 1/1)
- PPM1D: intellectual developmental disorder with gastrointestinal difficulties and high pain threshold (OMIM:617450, 6/12)
- PRPS1: phosphoribosylpyrophosphate synthetase superactivity (OMIM:300661, 1/1)
- PSPH: 3-phosphoserine phosphatase deficiency, infantile/juvenile form (ORPHA:79350, occasional)
- PTDSS1: Lenz-Majewski hyperostotic dysplasia (ORPHA:2658, frequent)
- QRICH1: Ververi-Brady syndrome 1 (OMIM:617982, 4/5)
- RAF1: Noonan syndrome 5 (OMIM:611553, 5/23)
- RAI1: 17p11.2 microduplication syndrome (ORPHA:1713, occasional); Potocki-Lupski syndrome (OMIM:610883)
- RALGAPA1: neurodevelopmental disorder with hypotonia, neonatal respiratory insufficiency, and thermodysregulation (OMIM:618797, 1/4)
- RFC2: Williams syndrome (ORPHA:904, very frequent)
- RNF113A: trichothiodystrophy 5, nonphotosensitive (OMIM:300953, 2/2)
- RNF125: Tenorio syndrome (OMIM:616260, 1/6)
- RNF2: Luo-Schoch-Yamamoto syndrome (OMIM:619460, 1/2)
- RNU12: Craniosynostosis-anal anomalies-porokeratosis syndrome (ORPHA:85199, frequent)
- RNU2-2: developmental and epileptic encephalopathy 119 (OMIM:621304, 7/13)
- RNU4-2: neurodevelopmental disorder with hypotonia, brain anomalies, distinctive facies, and absent language (OMIM:620851, 1/49)
- ROR2: Autosomal recessive Robinow syndrome (ORPHA:1507, very frequent); autosomal recessive Robinow syndrome (OMIM:268310, 1/2)
- RPS6KA3 (ribosomal protein S6 kinase A3): Coffin-Lowry syndrome (ORPHA:192, frequent)
- SALL1: Townes-Brocks syndrome (ORPHA:857, occasional)
- SCN1A: Epilepsy with myoclonic-atonic seizures (ORPHA:1942, very rare)
- SEC23A: craniolenticulosutural dysplasia (OMIM:607812, 4/4); Craniolenticulosutural dysplasia (ORPHA:50814, very frequent)
- SET: intellectual developmental disorder, autosomal dominant 58 (OMIM:618106, 1/5)
- SETBP1: Schinzel-Giedion syndrome (ORPHA:798, frequent)
- SETD1A: neurodevelopmental disorder with speech impairment and dysmorphic facies (OMIM:619056, 4/15)
- SF3B2: craniofacial microsomia 1 (OMIM:164210)
- SF3B4: Nager acrofacial dysostosis (OMIM:154400); Nager syndrome (ORPHA:245, frequent)
- SH3PXD2B: Frank-Ter Haar syndrome (ORPHA:137834, very frequent); Frank-Ter Haar syndrome (OMIM:249420, 16/16)
- SKIC3: trichohepatoenteric syndrome 1 (OMIM:222470)
- SLC12A2: Kilquist syndrome (OMIM:619080, 1/1)
- SLC2A1: Epilepsy with myoclonic-atonic seizures (ORPHA:1942, very rare)
- SLC6A1: Epilepsy with myoclonic-atonic seizures (ORPHA:1942, very rare)
- SMARCA2: blepharophimosis-impaired intellectual development syndrome (OMIM:619293, 2/14); intellectual disability-sparse hair-brachydactyly syndrome (OMIM:601358, 34/36); Nicolaides-Baraitser syndrome (ORPHA:3051, very frequent)
- SMARCA4: intellectual disability, autosomal dominant 16 (OMIM:614609); Coffin-Siris syndrome (ORPHA:1465, very frequent)
- SMARCB1: intellectual disability, autosomal dominant 15 (OMIM:614608, 4/4); Coffin-Siris syndrome (ORPHA:1465, very frequent)
- SMARCC2: Coffin-Siris syndrome (ORPHA:1465, very frequent)
- SMARCD1: Coffin-Siris syndrome 11 (OMIM:618779, 1/5); Coffin-Siris syndrome (ORPHA:1465, very frequent)
- SMARCE1 (SWI/SNF related BAF chromatin remodeling complex subunit E1): Coffin-Siris syndrome 5 (OMIM:616938); Coffin-Siris syndrome (ORPHA:1465, very frequent)
- SNIP1: psychomotor retardation, epilepsy, and craniofacial dysmorphism (OMIM:614501, 37/37)
- SNRPN: Prader-Willi syndrome due to translocation (ORPHA:177907, occasional); Angelman syndrome due to imprinting defect in 15q11-q13 (ORPHA:411515, occasional)
- SOS1: Noonan syndrome 4 (OMIM:610733, 14/16)
- SOX11: Coffin-Siris syndrome (ORPHA:1465, very frequent)
- SOX4: Coffin-Siris syndrome 10 (OMIM:618506, 4/4); Coffin-Siris syndrome (ORPHA:1465, very frequent)
- SPEN: Radio-Tartaglia syndrome (OMIM:619312, 3/32)
- SPRED2: Noonan syndrome 14 (OMIM:619745, 1/4)
- SRCAP: Floating-Harbor syndrome (ORPHA:2044, frequent); Floating-Harbor syndrome (OMIM:136140, 12/13); developmental delay, hypotonia, musculoskeletal defects, and behavioral abnormalities (OMIM:619595)
- SSR4: SSR4-CDG (ORPHA:370927, very frequent); SSR4-congenital disorder of glycosylation (OMIM:300934)
- STAG1: STAG1-related intellectual disability-facial dysmorphism-gastroesophageal reflux syndrome (ORPHA:502434, frequent); intellectual developmental disorder, autosomal dominant 47 (OMIM:617635, 13/17)
- STRADA: Polyhydramnios-megalencephaly-symptomatic epilepsy syndrome (ORPHA:500533, occasional); polyhydramnios, megalencephaly, and symptomatic epilepsy (OMIM:611087, 16/16)
- STX1A: Williams syndrome (ORPHA:904, very frequent)
- SYNGAP1: Epilepsy with myoclonic-atonic seizures (ORPHA:1942, very rare); SYNGAP1-related developmental and epileptic encephalopathy (ORPHA:544254, occasional)
- TALDO1: transaldolase deficiency (OMIM:606003)
- TASP1: Suleiman-El-Hattab syndrome (OMIM:618950, 2/4)
- TBL2: Williams syndrome (ORPHA:904, very frequent)
- TCF4: Pitt-Hopkins syndrome (OMIM:610954, 4/4); Pitt-Hopkins syndrome (ORPHA:2896, very frequent)
- TCOF1: Treacher Collins syndrome 1 (OMIM:154500); Treacher-Collins syndrome (ORPHA:861, occasional)
- THUMPD1: neurodevelopmental disorder with speech delay and variable ocular anomalies (OMIM:619989)
- TMCO1: Cerebrofaciothoracic dysplasia (ORPHA:1394, very frequent)
- TMEM147: neurodevelopmental disorder with facial dysmorphism, absent language, and pseudo-pelger-huet anomaly (OMIM:620075, 7/22)
- TMEM270: Williams syndrome (ORPHA:904, very frequent)
- TMEM67 (transmembrane protein 67): COACH syndrome 1 (OMIM:216360)
- TMEM70: TMEM70-related mitochondrial encephalo-cardio-myopathy (ORPHA:1194, frequent)
- TOP2B: B-cell immunodeficiency, distal limb anomalies, and urogenital malformations (OMIM:609296, 1/1)
- TRA2B: Ramond-Elliott neurodevelopmental syndrome (OMIM:621421, 1/1)
- TRIO: intellectual developmental disorder, autosomal dominant 63, with macrocephaly (OMIM:618825, 2/7)
- TRIP12: Clark-Baraitser syndrome (OMIM:617752, 6/16)
- TRPM3: neurodevelopmental disorder with hypotonia, dysmorphic facies, and skeletal anomalies, with or without seizures (OMIM:620224, 1/7)
- TRRAP: developmental delay with or without dysmorphic facies and autism (OMIM:618454)
- TSHZ3: 19q13.11 microdeletion syndrome (ORPHA:217346, occasional)
- TWIST2: Ablepharon macrostomia syndrome (ORPHA:920, very frequent); ablepharon macrostomia syndrome (OMIM:200110, 9/10); Barber-Say syndrome (ORPHA:1231, very frequent); 1 more
- UBE2A: X-linked intellectual disability, Nascimento type (ORPHA:163956, very frequent); intellectual developmental disorder, X-linked, syndromic, Nascimento type (OMIM:300860, 7/8)
- UBE3A: Angelman syndrome (OMIM:105830); Angelman syndrome due to maternal 15q11q13 deletion (ORPHA:98794, frequent); Angelman syndrome due to paternal uniparental disomy of chromosome 15 (ORPHA:98795, frequent); 2 more
- UBE3B: Oculocerebrofacial syndrome, Kaufman type (ORPHA:2707, frequent)
- VPS37D: Williams syndrome (ORPHA:904, very frequent)
- WAC: Facial dysmorphism-developmental delay-behavioral abnormalities syndrome due to WAC point mutation (ORPHA:466950, occasional)
- WDR26: Skraban-Deardorff syndrome (OMIM:617616, 10/15)
- WDR4: Galloway-Mowat syndrome 6 (OMIM:618347, 2/3)
- WDR73: Galloway-Mowat syndrome 1 (OMIM:251300)
- WLS: Zaki syndrome (OMIM:619648, 8/8)
- ZFX: intellectual developmental disorder, X-linked, syndromic 37 (OMIM:301118, 3/18)
- ZMIZ1: neurodevelopmental disorder with dysmorphic facies and distal skeletal anomalies (OMIM:618659)
- ZMYND11: intellectual developmental disorder, autosomal dominant 30, with speech delay and behavioral abnormalities (OMIM:616083, 2/7)
- ZNF148 (zinc finger protein 148): global developmental delay, absent or hypoplastic corpus callosum, and dysmorphic facies (OMIM:617260, 1/4)
- ZNF526: Dentici-Novelli neurodevelopmental syndrome (OMIM:619877, 1/5)
- ZNF699: DEGCAGS syndrome (OMIM:619488, 1/13)
- ZSWIM6: Acromelic frontonasal dysplasia (ORPHA:1827, occasional)

Genes in whose patients this phenotype was looked for and not seen (1):
- WDR83OS (WD repeat domain 83 opposite strand): neurodevelopmental disorder with variable familial hypercholanemia (OMIM:621016, 0/14)

Phenotype: Wide mouth
Distance between the oral commissures more than 2 SD above the mean. Alternatively, an apparently increased width of the oral aperture (subjective).
Identifier: HP:0000154
Synonyms: Broad mouth; Large mouth; Large oral aperture; Macrostomia
Parent terms: is a Abnormality of mouth size
